Organism: Homo sapiens
Source: Enrichr library Azimuth 2023
Set type: marker genes of a cell type
Resource: https://azimuth.hubmapconsortium.org/

Genes (9):
- NKG7 (natural killer cell granule protein 7)
- CD7 (CD7 molecule)
- PRF1 (perforin 1)
- GZMB (granzyme B)
- CST7 (cystatin F)
- CCL5 (C-C motif chemokine ligand 5)
- CCL4 (C-C motif chemokine ligand 4)
- CTSW (cathepsin W)
- GNLY (granulysin)

Gene list: Lung V2 (HLCA)-ann Level 4-NK Cells
